# MBD6 (methyl-CpG binding domain protein 6)

Organism: Homo sapiens
Source: ChEA3, ARCHS4 co-expression library
Content: the 300 genes whose expression follows the factor's most closely across public RNA-seq samples

Co-expressed genes (300):
FBRS, ZBTB7B, NBEAL2, PBX2, SBNO2, GRK2, ZDHHC18, NADK, ARAP1, FMNL1, CIC, ZNF865, ABTB1, VASP, MED25, ARRB2, WAS, LENG8, RARA, EHBP1L1, PRR12, STAT6, GMIP, MARK2, LRP10,
EFHD2, NFAM1, ATG16L2, FAM157A, SPI1, ARHGEF1, MYO1F, CEACAM3, ZYX, WDTC1, MAP3K11, KMT2B, RNF44, XPO6, CXCR1, ABCA7, GNAI2, PXN, ADGRG3, MMP25, OGFR, ARHGAP44, PACS1, CFL1P3, TYK2,
RXRA, GNB2, DNM2, CSF3R, MBOAT7, PPP1R18, KMT2D, TMEM259, CXCR2, LRCH4, SLC12A9, CLASRP, CSNK1G2, TNFRSF10C, CSK, LILRB3, ADGRE5, TCIRG1, FBRSL1, ADAM8, SF1, PPP1R9B, PRKACA, CCDC88B, ZMIZ2,
DOK3, SH3BP1, ERF, CYP27B1, SIPA1, SHKBP1, TGFB1, DCAF15, RASGRP4, GPSM3, FPR1, ARHGAP27, R3HDM4, SF3A2, SECTM1, MLLT6, SAP25, ELF4, PPP1R12C, SNRNP70, GLI1, ICAM3, ADGRE3, CRTC2, NCF1B,
GRK6, ULK1, SMAP2, PPP6R1, PCNX3, ALOX5, HCK, SRRM2, GLT1D1, FRAT1, NCF1C, CPPED1, AKNA, INPPL1, PLCB2, NCF1, NCF4, FGR, CTDSP1, CFP, CORO1A, ZNF467, RAB43, TNFRSF1A, CNOT3,
ARHGAP4, BAG6, FAM193B, MOB3A, PTPN23, ARHGAP45, TFE3, DHX34, GRINA, STK40, HLA-B, PRRC2A, FCGR3B, LRRC25, YPEL3, HLA-C, SH3BP5L, GIGYF1, HNRNPUL1, MAP3K3, DYSF, RIN3, P2RY13, FGD3, PHC2,
BCL9L, REXO1, UPF1, PITPNM1, FRAT2, FPR2, FLOT2, SIGLEC5, MNDA, TEPSIN, NCOR2, RAB35, NCF2, ATXN2L, MINK1, CYTH4, ARHGAP30, MYO9B, SIRPB1, INO80E, TRIM25, ACIN1, EML3, ZSWIM8, UBALD2,
PRKCD, AP5B1, TNRC18, ANAPC2, IMPDH1, ARHGEF2, PARP10, CTDNEP1, HDAC7, RGL2, DPEP2, SUN2, CSNK1D, SLC6A6, PHOSPHO1, NDOR1, HLA-A, PRKD2, HDAC10, FFAR2, PROK2, SLC45A4, LSP1, VNN2, CPSF7,
DENND4B, RAB5C, SIRPB2, U2AF2, LFNG, OSCAR, MSRB1, RGS14, UNC13D, PRKCSH, SETD1B, LILRB2, ARHGDIA, BCL3, PGAP6, ATP6V0C, PIK3CD, GSK3A, PRR14, ITGB2, ATXN7L3, C5AR1, PSD4, CAPN15, TAOK2,
MCL1, MXD1, GAK, ATN1, LASP1, IL17RA, HRH2, SRCAP, MIDN, SART1, ABHD17A, KLF2, PKN1, MGRN1, MEF2D, STRN4, IFITM2, ZNF787, UBALD1, B4GALNT1, AKT1, SH3BP2, RAVER1, KLF13, LILRA2,
RPL28, CTDSP2, SYMPK, KDM2A, CHMP4B, HCG27, MKNK2, TNFRSF14, PNPLA6, EVI2B, ANXA11, DENND3, PREX1, LILRA6, RERE, STAT5B, ERGIC1, GGA1, RASGRP2, LMF2, STK10, MED15, TLR8, ITGAX, ARHGEF18,
ENGASE, SCAF1, TLE5, STXBP2, TLE3, ARAP3, NUCB1, OXER1, MYO15B, JAML, CANT1, ATP2A3, PTAFR, RPS6KA1, TNK2, ANKRD13D, ZFAND3, S100A9, RAB1B, CCR3, IL6R, IL4R, LDB1, CLCN7, BTBD2
